anterior commissure
Homo sapiens, Harmonizome dataset TISSUES Text-mining Tissue Protein Expression Evidence Scores

A bundle of myelinated nerve fibers passing transversely through the lamina terminalis and connecting symmetrical parts of the two cerebral hemispheres; it consists of a smaller anterior part (pars anterior commissurae anterioris) and a larger posterior part (pars posterior commissurae anterioris). (BRENDA Tissue and Enzyme Source Ontology, BTO_0002169)

Set type: tissue
Association: protein-tissue associations from automated text-mining of biomedical literature
Measurement: association by text-mining

Genes (153):
PDPN, FZD3, LRP12, CELSR3, SEMA3D, SEMA3F, RAPGEF2, PITX1, TH, NRP2, HMGN3, COX5A, PAX6, EMX1, ITSN2, DCC, SEMA6A, DRAXIN, TMEM106B, CNTN2, MBP, GAD1, CALB1, SLC6A17, SCGN,
DDN, SEMA6B, FOXG1, OLFM1, PGRMC1, USP6, EPHB3, NTN1, PVALB, NEO1, NPY, EPHA4, CHAT, ACHE, TENM4, PRICKLE1, VPS13A, NCK2, MAP1B, ITSN1, ARHGAP5, KIDINS220, VAX1, RLN1, TUBG1,
RND2, LHX5, PRG4, CELSR1, NCK1, GAD2, PLXNA4, UNC5A, NRCAM, CHN1, GNRH1, HMGN2, SLC6A11, MAP2, SEMA3B, TAC1, DCX, FBXL15, CALB2, CA4, VANGL1, GAL, PDYN, CTNNA2, ST8SIA4,
SST, CYLD, CRH, DLX5, LSAMP, ABCD1, LHX9, NR2F1, PLP1, ZNF135, SLC39A4, MC1R, KCNC4, GFAP, NFIA, MAP3K12, RGMB, DCLK1, LHX6, FOS, PLXNA1, DYNLRB1, PSIP1, VANGL2, EPHA3,
SEMA3A, CDH4, SHH, SETD2, ELL, L1CAM, SRY, CDH3, ABCB6, SATB2, CD6, ARHGAP35, VIM, LSS, SNCG, GRIK4, MAG, MAPK14, MARCHF7, OLIG1, FGFR3, TNR, NRP1, AGA, CACNA1B,
SDF4, GAP43, NPS, HPD, SLC1A2, RAC3, DDC, RAC1, SPAG9, EMX2, WDR20, EDN2, POMC, FBN2, PTBP1, CGA, XPC, NOTCH1, SCP2, HOMER1, SERPINB3, KCNC1, EPHB2, SRPX2, PGM1,
TECTA, RGMA, SCN8A
